# Lung_not_cancer_Harvey06_19genes

Organism: Homo sapiens
Source: GeneSigDB
Tissue: Lung not cancer
Study organism: Human
Platform: Affymetrix human genome U133 (HG-U133A and HG-133B)
Source paper: PMID 17115125, SuppTable51

SuppTable 5: Examples of genes differentially expressed in the small airway epithelium of 10 smokers vs 12 non-smokers  in functional categories that are relevant for the pathogenesis of COPD

Genes (17):
ADH7 GPX2 CBR3 PIR ALDH3A1 ME1 PCSK6 ATP6V0A4 SPON2 CX3CL1 UCHL1 AKR1C3 NQO1 CYP1B1 TKT IL4R GADD45B
